# Cleft lip/palate

Organism: Homo sapiens
Source: Orphanet rare diseases and associated genes

Cleft lip and palate is a fissure type embryopathy extending across the upper lip, nasal base, alveolar ridge and the hard and soft palate.

Associated genes (13):
- ARHGAP29 (Rho GTPase activating protein 29): major susceptibility factor, PMID:27350171
- ARHGEF38 (Rho guanine nucleotide exchange factor 38): major susceptibility factor, PMID:36493769
- BMP4 (bone morphogenetic protein 4): major susceptibility factor, PMID:22978696
- CDH1 (cadherin 1): major susceptibility factor, PMID:23197654
- COBLL1 (cordon-bleu WH2 repeat protein like 1): major susceptibility factor, PMID:36493769
- DLG1 (discs large MAGUK scaffold protein 1): major susceptibility factor, PMID:28926086
- DLX4 (distal-less homeobox 4): disease-causing germline mutation(s), PMID:25954033
- IRF6 (interferon regulatory factor 6): major susceptibility factor, PMID:17438386
- MSX1 (msh homeobox 1): major susceptibility factor, PMID:12807959
- NECTIN1 (nectin cell adhesion molecule 1): major susceptibility factor, PMID:16674562
- PDGFRA (platelet derived growth factor receptor alpha): major susceptibility factor, PMID:35147171
- RIC1 (RIC1 partner of RAB6A GEF complex): major susceptibility factor, PMID:36493769
- TP63 (tumor protein p63): major susceptibility factor, PMID:16740912 PMID:21567929

Identifier: ORPHA:199306
Parent terms: is a Cleft lip with or without cleft palate
